Organism: Homo sapiens
Source: Harmonizome dataset DISEASES Text-mining Gene-Disease Association Evidence Scores
Set type: disease
Association: gene-disease associations from automated text-mining of biomedical literature
Measurement: association by text-mining

Genes (14):
- ZBTB20 (zinc finger and BTB domain containing 20)
- NTM (neurotrimin)
- NF1 (neurofibromin 1)
- MLX (MAX dimerization protein MLX)
- FGD1 (FYVE, RhoGEF and PH domain containing 1)
- CD276 (CD276 molecule)
- TP53 (tumor protein p53)
- CDKN2A (cyclin dependent kinase inhibitor 2A)
- GFAP (glial fibrillary acidic protein)
- MBP (myelin basic protein)
- CD44 (CD44 molecule (IN blood group))
- PTEN (phosphatase and tensin homolog)
- ENO2 (enolase 2)
- SMUG1 (single-strand-selective monofunctional uracil-DNA glycosylase 1)

Set: juvenile pilocytic astrocytoma
